microRNA set: negative regulation of epithelial cell differentiation
Species: Homo sapiens
Database: miEAA, miRPathDB GO Biological process mature

microRNAs (22):
hsa-miR-101-3p, hsa-miR-138-5p, hsa-miR-199a-5p, hsa-miR-200a-3p, hsa-miR-200c-3p, hsa-miR-203a-3p, hsa-miR-206, hsa-miR-214-3p, hsa-miR-223-3p, hsa-miR-2277-3p, hsa-miR-27a-3p, hsa-miR-29b-3p, hsa-miR-34a-3p, hsa-miR-34c-5p, hsa-miR-451a, hsa-miR-4691-5p, hsa-miR-524-5p, hsa-miR-6800-5p, hsa-miR-892b, hsa-miR-9-3p, hsa-miR-9-5p, hsa-miR-96-5p
